Cinolazepam
Homo sapiens, Harmonizome dataset DrugBank Drug Targets

A 1,4-benzodiazepinone compound having a 2-cyanoethyl substituent at the 1-position, a hydroxy substituent at the 3-position, a 2-fluorophenyl group at the 5-position and a chloro substituent at the 7-position, it has general properties similar to those of diazepam and has been used for the short-term management of sleep disorders. (Chemical Entities of Biological Interest Ontology, CHEBI_59514)

Link: http://www.drugbank.ca/drugs/DB01594
Set type: drug
Association: protein-drug associations by manual literature curation
Measurement: association by literature curation

Genes (16):
GABRA1 GABRA2 GABRA3 GABRA5 GABRB1 GABRB2 GABRB3 GABRD GABRE GABRG1 GABRG2 GABRG3 GABRP GABRR1 GABRR2 GABRR3
